2-Aminobiphenyl CTD 00000776
Homo sapiens, Enrichr library DSigDB

Set type: genes related to a drug: targets, kinase assay hits, perturbation signatures and literature links
Resource: http://tanlab.ucdenver.edu/DSigDB/DSigDBv1.0/

Genes (12):
AR, ATF2, CYBA, HSD17B10, JUN, MAP2K1, MAPK1, MAPK3, NFE2L2, OGG1, PPARG, PTGS2
